Mucopolysaccharidosis VII. Sly Syndrome
Mus musculus, PathWhiz, Enrichment Map gene sets

Identifier: PW121876
Note: members projected from human orthologs

Genes (4):
- Hk1 (hexokinase 1)
- Ugt8a (UDP galactosyltransferase 8A)
- Gusb (glucuronidase, beta)
- Gpi1 (glucose-6-phosphate isomerase 1)
